LY2
Homo sapiens, Harmonizome dataset Heiser et al., PNAS, 2011 Cell Line Gene Expression Profiles

Set type: cell line
Association: gene-cell line associations by differential expression of gene across cell lines
Measurement: gene expression by microarray

High expression (1919):
GABPAP1, KCNK15, ADAMTS19, HLA-DRB1, HLA-DRB5, RFTN2, AK7, OR8K1, TBX2, UPK2, PAX5, OR6C2, H2BW1, TRPM7, ENPEP, DUS4L, TMEM163, YY1, FCHO1, ADAMDEC1, RPS6KL1, ALKBH4, TMEM169, UCP1, MTMR14,
TAF6, DEFB126, AP4E1, HPS3, HMGB4, OR10K2, SPATA2L, TARBP2, GNB2, VHL, CPSF4, DMXL2, AKR1D1, DNAJB8, KRTAP19-1, LYSMD2, WDR59, MED12L, NUP210L, TAS2R16, KLHDC4, MNDA, WWOX, CBFA2T3, BOLL,
HIPK1, DTWD1, USP8, SLC12A5, CFHR5, HBZ, GET1, DYNLT2, RNF32, SH3BP5, CBLL1, CDK4, MYL4, DCLRE1B, TATDN2, RMND5B, FZD5, BAAT, TPD52L3, OR1A1, PPY2P, OLIG3, BOLA1, RSBN1, RTP2,
KRT80, PRMT6, ZNF596, TSC22D4, ITK, CCDC63, WNT8A, NUP210, OR9K2, SIPA1L1, MEPCE, FBXL19, PDC, PHOX2B, SPRYD3, ENTPD1, GLIS2, ITPK1, EN2, BUD31, METTL6, RAB5A, THOC7, LEO1, OR10J5,
CALCR, ARMC10, TMEM31, P2RY13, KRTAP3-2, CSN1S1, MREG, HSDL1, CPLX4, TRIM37, KRT85, RAF1, TMEM186, PSMD6, MSX1, TBC1D5, NEB, ZNF768, CASKIN1, MYL7, GATAD1, LALBA, TRRAP, CSTL1, ADRA2C,
APOBEC3H, MCRS1, CCDC83, DSCAM, UPK3A, TAS1R1, AMPD1, NHLRC1, TRAPPC2L, SLC12A9, FIS1, DCTN5, GZMK, CYP17A1, OR6Q1, LAT, MLYCD, GFRA2, UNKL, C1QC, ANGEL1, CREBBP, PPM1D, NLRP13, TRIM56,
MRPS25, SULF1, TYROBP, ARPC1B, RAD51C, CASP12, TYR, CD2, IL26, USP29, LRCH4, FBXW8, SPSB4, STUB1, AMHR2, TRGV9, POLR2J, UBP1, MVD, BRIP1, PFDN4, TAF1C, CACNA1H, SLC25A39, POP7,
ATP6V1E2, BCAS3, MOSPD3, FBXO31, MRPS34, WFIKKN1, LMTK2, BARHL2, SLC30A3, OR10X1, PPP3R1, NMD3, NCOA3, COXFA4L2, KCND1, FCAMR, DSCR10, SH2D4B, ELAPOR2, RNPS1, GPR27, TBC1D21, ZBTB46, KRT26, ZNF114,
TUBD1, AP1S1, IBSP, ZNF174, ANKRD11, GLRX5, KLHL14, POLR3K, TCF25, ZFPM1, USP32, BAGE2, APRT, COPS6, ZDHHC19, TTC29, RNASE8, EIF2B2, DNAJC5G, FBXW4, ADGRF3, ST8SIA4, CSDC2, TMEM185B, OR51G1,
MAPK6, TRIM33, RAMP3, CYSLTR2, WNT16, ATXN7, MPG, CORO7, IZUMO1, DMC1, ZNF572, RNF166, DHX38, CA4, OR4K1, CRYGA, ABCG8, ATP1B4, CDT1, IFNA5, WAS, DBNDD1, MTA1, EMCN, KRTAP19-3,
RUBCN, ZFP1, DRC4, GBX2, ACVRL1, DRD1, MBD3L1, TIMELESS, MAGEB10, ARR3, BCAS2, ZNF425, CD93, EAF1, ZNF785, CILP, PIAS3, CRAMP1, CFAP184, CCDC26, DYNLL2, OR2W5, FLVCR2, COL9A1, ADAM22,
MS4A6E, KCNJ8, HHLA2, APOA5, CLDN15, TSSK1B, GAL3ST1, SOBP, CAPN7, GPHA2, CD69, PYM1, H19, CLCA1, OR1D4, DNPEP, PAGE4, TSPAN32, RWDD2B, GIMAP5, OR8K5, HEATR6, IL25, ACHE, MARCHF9,
SGCG, LAG3, CDC42BPB, OR5AK2, NT5C1B, MARK3, MAP3K11, GNRHR, ZFP36L2, KRT83, LRRC10, OFCC1, PPP1R13B, LXN, ZNF23, MAGEF1, TAFA5, TMEM60, LRFN5, AEBP1, AIF1, PFKL, CGRRF1, TSEN54, MAML1,
NLRP6, RARG, METRN, ADAM11, AARS1, KRT35, RIMS4, MYO5C, DMRT1, WFDC11, METRNL, LCE1B, TMEM270, PKDREJ, MTNR1B, OR1M1, NR5A2, SLC5A5, ELSPBP1, ZSWIM2, PACS1, LOXHD1, PSD2, MGMT, TBX4,
PARD6B, RPS6KB1, NPSR1, NPPA, FBXO27, TBL1X, CTCF, PRG4, SAP130, DNAJC14, OR11L1, GJB7, TMT1B, ZIC3, EFCAB5, GIMAP8, ZNF683, HTN3, HCN2, FFAR1, GLG1, OR10G3, DMRTB1, H2AC21, ANKS3,
SLC4A1, ZNRF1, PCK2, AP4B1, ONECUT1, CALML3, MAZ, ZFHX3, CDK10, LRRC19, KRTAP3-3, CLEC4G, OR1L6, LCN8, IGF1, PIWIL2, CRX, ZSCAN21, SLC22A7, SH2B2, SRPK2, DNTT, IGHE, HOOK2, APPBP2,
DCD, CCL16, BRDT, TELO2, CA5A, RCE1, ACTRT2, DHODH, PSD, SPNS3, KSR2, PRTG, KLB, DYNC1I1, TOR3A, CHCHD5, SLC6A5, PRPH, RFX4, SMTNL2, ELAVL4, AIPL1, SLC6A6, C5, NRAS,
SH2D6, PPP4C, TNK2, SLC7A5, FBRS, ACMSD, FSCN3, GUCY2F, MCM7, OR2G2, GJC1, THEM5, LAX1, RPIA, CSDE1, ZBTB1, HRC, KHDRBS2, DLEU7, KCTD13, SLC4A9, TPO, SETD3, ABI2, KRTAP20-1,
TNIP2, APOBEC4, TAS2R1, PTCD1, MED13, TRPM5, CA14, SMARCD2, SPP2, GNB5, IFNA2, CLDND2, SH2B1, DENND4B, SLC24A2, IQCN, TRAT1, ASB15, FLYWCH2, VGLL4, H1-9P, EHD3, MYO5A, EML3, SLC35C1,
GLT1D1, TMOD4, ZBTB25, OR5AS1, TRPM1, RNASE3, ICAM3, RGS17, STX19, FAM234A, ZNF620, TMEM105, GPR37L1, RPUSD3, ERC2, IGHG3, PSMD7, OR51A7, EXOSC6, SLC25A13, CLEC3B, KRT20, BMP7, ABCD4, ITGA7,
CD300C, OR9Q1, ANKRD33, TRIAP1, FBXL16, CABP1, AIRE, RGS6, COL20A1, SYPL1, OPTC, FSHR, PCDH10, TMEM37, INSL5, VSX1, GLDN, IL17D, OAZ3, SYNPO2, SMR3B, ZFAND2B, MAP4K1, RPRM, APOC3,
SPINK4, FCGR3A, CHMP1A, SIGLEC6, SMARCD1, GNRHR2, RPL3L, CCDC116, TNFRSF17, ZNF263, ZNF205, RXYLT1, PRDM16, ZCCHC14, ZFYVE28, LYRM1, ADARB1, OR10A7, OR13C5, AXIN1, CBLIF, NYX, CLEC2A, CMTM6, COG5,
MMP27, TMC3, STYXL1, ZHX3, CAMK2N2, SPMAP2, PAX4, OXSM, NRCAM, KCTD5, EP400, FGF19, NR4A3, PRX, STX6, SULF2, SLC28A1, LHX6, APOC2, FCMR, MRPL28, KLHL6, SLAMF6, GABARAPL2, TPSG1,
CMTM5, KREMEN2, CELSR2, EOMES, TMC8, BLK, PRR14, SLC7A9, ZCCHC13, RINT1, DNAJA3, CXCR3, KCNK9, SHMT2, HDC, GRM3, PON1, ZDHHC7, OR6F1, FUT9, FXYD4, BRPF1, LHX1, HSPB1, MAG,
INTS2, RASGRP4, CDIPT, TDH, RASGRP1, FREM2, ANKRD39, ALDOB, USP39, SCN1B, ADAT1, KRT84, XPOT, EMILIN3, ADAD1, ADGRG6, HTRA4, MRAP, CNMD, TRGV5, LGALS13, PPP3CA, DNAH3, CBY2, DEF8,
IL23R, FAHD1, OR52J3, HABP2, MAMDC4, AKT1, TMEM95, TNP1, KARS1, SUMF1, THUMPD3, TAC1, RNF168, ZNF541, CALN1, DYRK2, RBSN, TRNT1, REM1, GPR4, SLC61A1, MSI1, DMRTA1, TRIM54, DLD,
SLC25A40, GRIA1, CD8A, LRRC61, SIX6, THAP11, SLC22A8, ARF3, ZNF500, SPTBN4, CD1E, SIVA1, F2RL3, TNR, SCG3, HDDC2, CRHBP, ADAMTS20, ITGB7, PUS7, SLC25A31, PTGIR, SLC7A4, EEFSEC, PAK2,
MMP21, CHRNA2, PRTN3, PNLIPRP1, HAGHL, FCGR1A, UNC5C, DLEC1, MLXIPL, PLCG1, PDIA2, LRRC55, SOX30, IQSEC1, XRCC3, IER5L, CRB2, GRB14, CDH15, OR5I1, AGMAT, TSHB, ENOSF1, CYP2C8, TINAG,
INHBE, GFRA1, PENK, SPARCL1, INPP4A, SYTL2, HSPB3, PRDM15, MYCT1, APOA1, OR11H4, ISOC1, IL20, MYH13, AFM, TNNC2, P2RX1, TKFC, MYOC, NRSN1, BACE1, DOC2A, CBLL2, PLA2G4D, MYOG,
RSBN1L, MYOZ2, MLH3, SHH, ASNS, CCK, SEMG1, GSTZ1, POU4F2, CD33, SMURF1, JAKMIP1, CLDN19, TPPP2, OR10J3, OR52R1, TBC1D10B, PSG9, ZNF646, TGM7, MLN, ACOT12, HMCN1, OR52K2, CACNA1F,
CGGBP1, CATSPERT, HAL, CLEC3A, PDE3A, MOAP1, OLFM3, EEIG2, ESRRB, TPTE, MARCHF10, EIPR1, LOXL3, SKIL, CACNA1E, CDKL3, LILRA2, LCTL, F11, PRKACG, PRKCG, AGBL1, TMED8, CTRC, ZNF619,
LY9, DOCK6, DDX25, HNF4A, ITIH1, PIWIL1, TBL1Y, MTMR4, SLC3A2, AQP2, SHBG, GALK1, STAC3, SIAH2, KCNK17, SAG, FIGLA, NCBP2, ZDHHC24, TRHR, STX16, TOP2B, CLRN1, OR5AR1, NGB,
OR10R3P, NUDT6, ATIC, NPC1L1, PSMA8, PNMA3, CSK, ZNF467, C6, PI4KB, USP38, KCNK4, GPR22, SERPINA7, KCNV2, CD200, OR4N5, GZMM, RP1L1, ACTL6B, RND2, CBLN4, ZNF536, SYT3, CLC,
CALCA, OR52I2, CLEC1B, CHMP4A, COX8C, CENPB, TYW2, NAGPA, TNP2, TERF2IP, FAM50B, RHBDD2, EFCAB3, HOXC13, KRTAP5-3, ZNF394, OR52D1, MASP1, TRIM60, GCH1, GJA4, ACSBG2, NLRP12, IL13, KLK13,
PSG2, SORCS3, ABCA2, SOX12, CLEC11A, GNAT1, HPDL, KIF26A, ADGRA1, MPL, GUCA1C, SLC6A18, ATP2C2, NPAS3, MED6, SPANXN1, IL17C, OR13C8, GPR143, GCK, ZCCHC12, ABCB4, OR9G4, CASKIN2, CNGA3,
SUMO3, EPB41L5, PLOD3, ZNF771, ARPC1A, BDH1, FERD3L, RMND1, CTSW, HAVCR2, CRISP1, CACNG6, NPHS2, GK2, MEN1, ZNF764, RETN, OR2A25, GUCY1B2, FRAT1, NDUFV3, C2, DVL3, OR8H1, ZBP1,
CDCP2, ZNF276, LACTB, GABRB1, GCKR, MBTPS1, DCAKD, PSMC2, ZBTB32, TMEM132E, GAS2L2, BCL6B, WNT8B, ADCY9, PTCH2, FBXW12, FUT1, GKN2, TMEM182, KCNG4, HAS1, DSCR9, AP2M1, CPXM2, WDR20,
PPP1R16B, SPG7, GPSM3, CTBP1, MIP, EEF1AKMT1, BMP8A, KRTAP19-4, NTHL1, ABHD11, EPS8L3, SEMA4C, XPC, SLC13A1, DKK4, VIP, CHST5, PIGX, IGHG4, NXT1, HVCN1, CCS, KISS1, SLC27A3, R3HDM1,
HCN4, NEUROD4, OR13A1, HNF1A, SMYD5, CSHL1, TPSD1, PF4V1, KLKB1, EPHA1, CEACAM20, TMEM128, CHTF18, PIGZ, TMEM18, MUC8, NPPC, OR4A47, BCL7B, RHBDF1, KLK15, ASPA, OGG1, PLP1, GDF15,
AQP11, ZFYVE26, ARHGEF15, TLR8, MOGAT3, SETD5, GPR173, SLC29A2, FUT8, UBE2E1, SCN3A, RAB3IL1, ICOS, OR6C75, SERPINA2, RSPO1, CFP, DEPDC4, OSTN, INTS5, GSC, FXYD2, BMP15, PTPRCAP, MORC1,
CCDC85B, ING2, HSD17B13, ATF7IP2, CD79A, FYTTD1, KRABD5, ZKSCAN1, PLCL1, ALOX15, KCNJ4, CIAO1, ACVR2B, UBN1, GAPDHS, PNPLA1, FBXW9, ANKS4B, GINS2, SCN11A, SLAMF9, TTC9B, KCNJ3, CADPS, CCDC22,
FXYD1, QRFP, CHCHD4, NIF3L1, ZNF786, MATK, ISCA2, ACSBG1, VMO1, SLC30A10, PPP2R5E, SART3, ITGAX, SCUBE1, IFT38, GPR26, EFNB3, MACROD1, IMP4, AGPAT3, VIL1, RAB11FIP3, ATP2B1, KCNQ4, ICA1L,
INGX, TSSK4, HOXD12, PRKAG3, DIABLO, WFDC13, RAB37, TBX6, CDK2AP1, SMCR5, SNCAIP, GSG1L, OR10H1, GFI1, CCR10, ANKIB1, ADGRE3, UTS2R, MYL1, WDR53, TPTE2, LRCH3, MMP17, CNTN2, GPD1L,
CLDN20, ARSG, NOS1, PNLIPRP2, STK32C, HS3ST4, SMIM43, OSM, TPRX1, NR1I3, KLHL34, SEMA3B, ERG, MKS1, CD3D, C1QTNF5, SRL, PPM1H, RECQL5, ACAA1, GPR174, IL11, TRAF7, GPR61, BHMT,
KRT24, OGFOD2, OR6K6, OGN, TEX13A, GPR25, RTBDN, SLC22A11, SLC25A34, COG8, CHGB, AMDHD2, INSL6, JAGN1, CLCN5, SYT10, TAF11, DPP6, SLC13A4, FAM53B, UBL4B, SFT2D3, WDR24, LUC7L, TRAP1,
RHAG, P2RX2, BLOC1S3, PACS2, LY6G5C, MYBPC3, RBM10, CBS, NAB2, CHRD, BEX3, FGA, ALKBH2, TLR10, DNASE1, CACNG4, NUDT14, APOB, UBASH3A, COMTD1, TPD52L1, ZNF3, ERCC3, IGHD, CCDC88B,
MGRN1, DDX43, GLRA3, TTLL5, KCNK7, CD47, TRIML1, LMO2, NBPF22P, KCNJ10, GRHL3, ZNHIT1, ZNF142, GATA1, TSC22D2, PABIR2, DUSP26, APH1A, ZFAND2A, ABCA3, PRKCD, EEF1A2, HOXD1, ADAMTS8, ECHS1,
PODN, TRIM45, CIB3, CIDEC, ASB18, HEYL, VGF, HAPLN1, CHRNA4, PFN2, MUC4, SLC25A2, VTI1B, DBF4, CYBA, COL19A1, OR5M8, KRTAP4-5, MXI1, COMP, ATP4A, EGR3, ZIC4, CGN, TEKT5,
BATF, IL18BP, MED13L, NXF4, OXER1, RDH5, FGR, TMOD3, WNT9B, DOK2, SNX27, FBP1, VAX2, PMP2, KRTAP5-1, OR4L1, STAP1, NUDT18, NES, LCMT1, KCNMB2, ULBP1, ERH, L2HGDH, PDE4C,
CHD5, PLEKHH1, IRF4, FEV, ABRA, SPNS1, DUSP2, SEPTIN1, LHX4, ADGRD2, CTLA4, ACOX3, OR8U3, VPS11, MMP25, CYCSP52, FAM74A4, BAIAP3, PUS1, GNAT2, PDS5A, BDKRB2, OR4D1, PHC3, CCN5,
PCDHA8, TIGD1, CA7, NCAPG2, REG3A, OR8G1, P2RY2, TCFL5, RABIF, OPN1LW, MUSK, LYL1, DOK1, UCN, CD248, SLC25A43, APOH, PPFIA2, CDYL2, PANK1, XKR3, CRTAP, ESR2, ORAI2, SCN4A,
GDF1, UPK3B, ZNF664, ABI3, PEX1, PALM, MPND, PGAM5, OR8I2, ERBB4, MNAT1, KLF1, PKD1L3, S100B, GRK1, LDB3, LTK, C1QA, SIX4, GPR45, TBL2, VAMP5, ATG9B, AP4M1, SLC5A10,
ANKRD28, DNMT3B, ZNF366, COL24A1, HAPLN4, NAGLU, ZIM3, AQP4, CPB2, AFTPH, CCM2, SPAG4, ZBTB3, CCL11, MYBPC2, LCT, APCS, TEX14, P2RY10, OXNAD1, LMBR1, ARPC4, CYP2W1, HAPLN2, GABBR2,
MTNR1A, SIRAL2, SDSL, C7, PLEK, SLC14A1, ELAVL3, TNFRSF12A, TSPAN17, MAPK3, GPR20, CYP26A1, UPP2, OR2T6, HTR3D, STARD7, SLC25A41, TAF4, CCDC89, BANK1, CROT, GPHN, CST8, PPIC, ADAD2,
TFAP4, KRT86, FCRL6, CNNM3, ACP4, EPM2AIP1, DNMT3A, EPO, L1CAM, CTXN1, SLC22A2, AAMP, SENP1, CFTR, MARS1, CNR2, SDK1, KRIT1, MAFA, ZNF740, ZNF668, AVPR1A, RGS19, ABAT, FLT1,
KRTAP11-1, DYNLRB2, PSG6, SYT2, MKRN2, COL2A1, PCBD2, ARNT, SLC37A4, IL5RA, RBMY1J, KRTAP1-3, ZNF141, MMP24, ITLN1, CCDC122, PCCB, TRIM46, NRBP1, CD247, ABCG2, DGKE, POU3F4, AQP8, LORICRIN,
MNX1, GLRA2, THPO, HTR3A, NPY6RP, ITPKA, TMEM44, IL16, ENPP7, XIRP1, ABCF3, AMELX, TH, CIAO3, RETNLB, NR2C2, BCDIN3D, PAGE5, SLC7A2, ZDHHC12, EPHB4, RHBDF2, GCG, FGF8, CLCN2,
TBX21, WDR89, RBKS, ACACB, DBX2, RAB41, VASN, PCDHA5, INHA, MDH2, PNMA1, GNRH2, TULP2, PLEKHH2, RPUSD1, EIF4G1, SRR, SYNGR3, PARL, PTPN7, RNF44, GFOD2, ZC3H6, OR4A16, KRTAP20-2,
PGS1, FKBP6, GYPA, RHBDL1, BEST2, ANXA9, HDDC3, GLYAT, OR10R2, TFF1, COPS7B, DPEP3, FAM107A, REG1A, RGS9BP, PITPNC1, UBFD1, KCND3, TULP1, NCAN, SIGLEC10, ZIC5, FADS6, PACRG, USP13,
TLX2, RFTN1, DAPK2, PCNX3, STMN4, CNBD1, FCRL3, CYLC2, ADGRB1, MYOM3, GZF1, RNF7, GYS2, NDUFB10, ZFP90, RAPSN, TMEM59L, RAB26, PCYT1A, NCAM2, CABP2, STAB1, DLL4, KCNA10, CACNA2D4,
TREML1, GABRP, BCAS4, TEKT4, FRMD1, CLPS, PRDM4, ZBTB2, NPFFR2, OR5B21, DNAH10, ASTN1, KRT18, PSTPIP1, PDAP1, OR7G3, POLR2H, ZNF687, ROGDI, SAC3D1, CD84, CLDN3, OR2T2, CCN4, FNTB,
DUSP29, IGLV3-10, SRBD1, KRTAP13-4, STARD6, ABCB11, SCML4, OR2L13, KCNH2, ZNF217, NSUN7, SPACA1, TSPYL4, PCBP2, RIDA, ZNF219, ATP6V0E2, RSPO3, CCDC13, HDGFL1, POGZ, DSG1, ELOB, MUCL3, HNRNPA0,
BRF1, SLC25A38, GNA14, MRPL11, SRPK3, ALDH6A1, SLC6A1, FANCA, KCNE5, LY6G6D, RYR1, RAB21, ATXN2L, RPL32P3, APOBEC2, STX4, PCDH12, CABP7, PRKAB1, PRRT3, CLRN3, E2F4, ENOPH1, CLCA4, TBR1,
TRPV2, B3GNT1, PPP1R3C, BUD23, GABRA1, SLAMF1, VIPR2, KLK14, PPP2R2C, BCL2L10, KRT72, GPRC6A, HOXA5, LPO, RAB40C, SOCS3, BCL7C, RUFY1, CLIC6, RNF113B, SYTL1, RBM4, TTLL10, DMRTC2, CTNNA2,
PSPC1, BPI, PACSIN3, ADCY8, REPIN1, GPR179, HAP1, TEKTL1, VWCE, OR6S1, IKZF4, RUVBL1, KCNN3, CA3, IRF5, CDYL, KYNU, FOXN1, KLK12, SLC1A2, CA6, RRP1, ALK, ADSS1, H1-10,
RGSL1, BEGAIN, AGBL2, OTOP2, PEX16, GABRA6, OR2AE1, SELE, RFWD3, UTF1, KCNJ1, TMIGD2, EPHA8, RHOF, SLC17A6, KLHL1, COL4A4, ZNF282, PPP4R3A, ABCA9, BAG3, SOX2, SLC22A9, H3-4, SACK1C,
SUCNR1, GRAP2, LRP5, ALX3, WDR49, CREB1, OR2T34, SLC5A2, TCL1A, PSKH1, CCR1, F12, TAMALIN, ATP2B3, SETD1B, MC5R, MBNL3, MCM2, GPATCH2, NPAS4, RAB15, GIMAP6, ZDHHC4, NOXO1, SLC24A5,
DMTF1, SIGLEC1, EMILIN1, LRCH1, FIBP, ABCC5, RNF157, CNDP1, ARF5, HMBS, DHCR7, ZP3, NR0B1, FBXO36, CHRNA1, ENAM, IDI2, ELOVL7, TMEM160, PCOLCE, CD2BP2, NR2E3, PRKAB2, ZNF512B, TRIP6,
PLA2G2D, GALNS, CASC2, DPPA2, RXFP1, CDC50B, SPIN3, SPINK6, ADCY1, PRDM14, CPNE9, ABHD12, STBD1, MEFV, NUMB, CD79B, ASTE1, CYGB, SART1, PRG2, STX1B, DAGLA, WWP1, LLGL2, LRRC15,
OR1N1, PRAMEF10, RIMBP2, KRT78, MBD6, NPY, PDE6G, TXNL4B, CRYL1, AP1G1, DEDD, ADCK1, SPR, LCE3D, PAOX, ODAD4, OR8B8, GALNT9, FBXO17, SPATA12, MSX2P1, TBX10, MAS1, TSPYL5, C1QTNF7,
NMRAL1, CA1, TSPYL6, GDF11, ZIC2, MMD2, ZNF511, OR10G7, SEPHS2, ZMYM2, KRTAP10-3, LIN54, PYGM, NUDT16, OBSL1, SLC27A5, NCOR2, ASIP, USP3, SLC22A14, CLEC4F, OR51B4, MARVELD3, IGHG1, SH3GLB2,
FLYWCH1, FTSJ3, BIRC8, BICRA, LEFTY1, NT5C1A, DDX54, SPTBN5, SELL, PHLDA2, NCR2, POLR2D, OR10G2, FUT7, SYT12, SCYL1, NSUN5, SEMG2, MEF2B, RHOT2, OR6N1, GLB1, A1BG, SLC26A8, MRFAP1,
CRY2, GPR101, CD5L, OR2A12, GATA2, ABCB5, MS4A10, EDC4, PDYN, CABP4, PNKD, BSND, ECE2, SPI1, CREB3L3, KCTD15, SERPINA10, RCC1L, GPA33, GHRHR, KCNB2, GATAD2A, FGF21, PRG3, GALP,
ZNF442, SEH1L, AACS, ADH4, PCNX1, DKKL1, VPS4A, OR4B1, TDRKH, PSMC5, ADAM18, PRKCH, EDN3, KRCC1, FGL1, MIF4GD, RAB17, GATA3, NSD2, SERPINA9, MID1IP1, CYP26C1, ACP6, PLCD3, KRT31,
TAL1, ZNF41, RHOU, ATP2A1, FOXP3, PTPMT1, SPATC1, IL15RA, ACTL7B, DLX2, HIP1, DCXR, KCNG2, SLC39A5, SPG21, PRAP1, ATP6V0C, PRUNE1, BANP, HAGH, ZNF681, OR6T1, IPO4, TBCCD1, SCRT2,
COQ6, CNNM4, TEX11, RUFY4, NKD2, CORIN, OR52A4P, ASB4, KRTAP10-1, COX8A, PLAAT5, MAP3K9, ZNF24, H1-0, OR7C1, NKPD1, STARD10, SPINK1, SLAMF8, IGFALS, PYCARD, LIG4, MEP1B, SOX10, MAGEB4,
XKR5, HOMER2, ATPAF2, RTL8A, DDHD1, NFYB, FANCD2, NCKAP1L, MRPS21, NINJ1, KBTBD11, TMEM130, MAGI2, NAALADL1, TNFSF8, ZNF408, RNF40, LCP2, MAGIX

Low expression (650):
ZNF615, VPS37B, FAF1, PON2, SF3A1, RETSAT, AGPS, INTS7, ELMOD1, TMEM87A, VAMP2, TFB2M, C1GALT1, ZNF559, TSNAX, NONO, SAT2, JMJD1C, POLK, CAMK2D, ABCB7, MTRR, MED15, TMBIM1, FH,
CASP4, PGK1, ADORA2A, RANGRF, CNN3, GNE, GANC, PDIA3, QTMAN, GNG12, NSUN6, RNF167, TIMM13, CSTF2T, TAS2R8, ANXA2P1, TTC33, SLC36A4, VCL, CTSO, GNPDA2, MYO1E, ANXA2, WDR70, CDC42EP3,
TXLNA, ZDHHC5, ELOVL5, LAS1L, KLHL18, TFCP2, OR6K2, PHF20, PAK1, ZNF649, OR56A1, IQGAP1, MGST3, RPS6KC1, FPGT, PTBP2, ABCD3, LRRC57, SMC4, MRPL54, KCNK18, SEC14L2, EP300, CASP3, CNN2,
CAPN2, ZFR, CCAR1, ADAM10, ZRANB2, OR10V1, UBR1, ELL2, CLN5, CSE1L, TIPARP, RAB3GAP2, SGCE, IFNA16, ZNF613, DRG1, CASP14, SDCCAG8, RNF185, MOGAT1, TMEM106B, VPS36, RABEP1, RNASE2, LYST,
TRIB2, TK2, AQR, FOXJ3, TNRC6B, OR1G1, SAR1A, ZNF441, TUT4, PIGK, LZTFL1, SLC71A1, CARS2, OR4F6, ODF2L, MAPK1, EPHX1, MARCHF6, ITGB1, RCOR3, CYLD, LMNA, HIGD1A, RBMS2, OR2J2,
LRRC8C, TIMM17A, ZNF644, PTPN14, SBF2, ARFGEF2, BPESC1, THRB, TRAM1, FNTA, MC4R, FLVCR1, ASPH, ST13, ZNF143, CREB3, LEPR, ARFGEF1, ZNF71, UTP6, ZNF264, MYO10, GALT, ERCC6, NCOA4,
MIA3, HDAC8, UBE3A, FBXO28, FAM27E5, FKBP14, ZFAND5, PCMTD1, OR52B6, PDZD11, DTL, ZNF529, SH3RF2, IL17F, ZFP37, CTDSPL2, PIK3C3, CHST4, PDGFC, HERC4, CENPF, ALCAM, LMAN1, TTLL7, BRWD3,
ITGA6, COX7B, HDLBP, MVP, CAP1, GLMN, FAM135A, GNG5, ANKRD13C, DNAJA2, MED1, MCOLN1, NIPSNAP2, SUCLA2, SMARCAD1, CLPTM1L, TBC1D20, ZCCHC17, CTH, SUB1, SEC22C, B2M, LRP12, GABARAP, MTMR10,
SEPTIN6, ITCH, PPARD, ZNF532, NDRG3, USO1, LPGAT1, TCEAL8, PRKACB, LRGUK, OR12D2, CEP57, CDCP1, DNAJC3, PSAP, SP4, CALR, IFNA4, COPS2, ARHGDIB, NUSAP1, AHNAK, LRP6, FARP2, ZNF622,
CD46, ASCL3, MED4, NKTR, ADSS2, MACO1, ARHGAP29, ZNFX1, TRIM32, OGFOD1, MINDY2, CISD1, TLN1, VPS35, MFAP1, RNF217, ANGEL2, MAPRE2, GPR119, NUP155, CCDC77, TOPORS, OR8K3, TBC1D15, CHD9,
OMG, BNIP2, GFM1, KLF6, NDUFA9, PHIP, SNAP29, VPS26A, PPP3CB, PRKAA2, IFNAR1, TMEM59, RASAL2, ATM, LRRC39, CHM, TREML2, CDRT4, FBLN1, ITFG1, CCDC127, SSR3, STAM, FAM50A, LZTR1,
IPO9, NFX1, RPL23, ANXA1, ZW10, ARF4, EWSR1, FBXO38, GPR39, RAB11B, ZNF343, OR10AD1, NUDT5, COL12A1, NXPH2, ERCC5, ARL6, YOD1, STX8, UBAP2, RPS4Y2, MRPL13, IL6ST, ZNF266, ARHGAP42,
GNRH1, ERC1, SLC16A2, PITPNB, SLC35A5, SH3GLB1, ZNF284, ACOT2, ZNF221, GNL2, GNPAT, PRRG1, GMPS, MT1M, IDH3B, CKAP2, MARCKS, RAB18, FBXO30, CD300LF, RNPC3, OR4P4, PHF3, SPART, MAPK8,
SRP14, AP3M1, SNX12, BCAR3, BTG3, TSLIG3B, LIMA1, RHOA, DUSP10, GAPDH, SMYD2, RNASE4, DIAPH3, SIRT1, KCNS3, IK, ZNF33A, TMEM69, SLC30A7, LASP1, PUM1, CNR1, CYB5R3, GFUS, VAMP1,
TOM1, ATRX, DSTN, YIPF5, ATP7A, RC3H2, L3MBTL3, EIF2AK4, OR5M3, MRE11, NSUN2, LRRC37B, CYBRD1, TMED5, UBAP1, CD2AP, ETV6, ZBED4, IARS2, ACYP2, DLEU2L, GGNBP2, TBC1D23, ERGIC2, DNAJB12,
EPRS1, GOLT1B, CTNND1, CTSZ, OR8B3, SMC5, AKR1A1, ATXN10, STAU1, NSFL1C, ZNF326, RPS4X, SKP2, DEFB114, RSRC1, DOCK4, DNAJB4, LY96, FRMD7, MIGA1, RANGAP1, BTBD3, SEC24C, TRPC4AP, KIF4B,
TAF1, FTHL17, USP25, ATF7IP, DDX47, KIFAP3, SUGT1, NUP133, CXADR, ACOT1, GNAI1, ZMYM6, NPAT, RAD51AP1, BTBD6, WBP11, CDC42BPA, SACM1L, ABI1, SNAP23, ERO1B, PJA1, FASTKD3, OXCT1, SERPINB8,
USP5, HOOK3, TSPO, KIAA0753, GCNT2, HSPA5, UPF2, MRPL51, ZNF770, NIPBL, ANKRD13A, HGSNAT, SQOR, GHDC, NEUROG3, DEPDC5, SERINC1, ZNF577, P4HA2, NDUFB6, RNF38, KIF5B, MFSD1, MED31, PARP1,
NRDC, ABHD3, TFAM, CD59, GPX1, RCAN3, PPP1R15A, SMARCC1, AP2B1, RSPRY1, HSP90B1, HEG1, PANK2, TTK, WEE1, SLC35D1, DDR2, GOSR1, ATP5MC1, TPP2, TMEM11, HSPA14, DAB2, REEP3, TOMM20,
UBE2W, LENG8, CYCS, OAT, ENOX1, ACADM, NDEL1, IPMK, PLAAT1, SYCN, LIMK2, MITF, SPATA6, RTF1, ZNF33B, AFG2B, MYSM1, FBXO32, DNM1L, EXOSC10, TBCE, MED17, SLC25A27, CCL8, TARBP1,
RBM44, GTPBP1, SRP9, PHKB, PTS, DERA, SLC30A4, ZBTB43, G3BP2, FTO, TRIO, KIF18A, TUT7, GGPS1, MRPS30, KLHL21, BBS7, DIXDC1, TOMM70, RAD1, WAC, CSNK2A1, H3-3A, TMEM45A, KIAA1217,
JAG1, NDUFS5, SETBP1, PTAR1, CUL2, DPY19L2, ARID4B, DDX52, RCBTB2, DNTTIP2, COMMD3, PRR4, CD44, GPRC5D, NDUFAF1, RRBP1, PHEX, TTC14, ZNF334, TXN, IMPA1, SLC12A6, GSTA4, ABHD10, MARK1,
ENAH, STRAP, SNX14, SCMH1, STMN1, ITM2B, CA2, TRIM5, ANTXR2, CWF19L2, COPA, TIMM23, TAF2, BTN3A2, NUP214, PLCXD2, UGT2B7, TCIRG1, DST, EXT1, MED10, MAPKBP1, ARL2BP, MRPL40, TMEM62,
TP53BP1, M6PR, COL4A5, SNRK, UTRN, PFDN1, ZNF451, RPAP1, CTSF, COPS7A, CTSC, RBM34, GBP2, GATM, GNL3, PGM3, BTN3A1, CRLS1, TFG, GAP43, ADGRL2, ADAMTS1, OR6C3, SHARPIN, APTX,
CD82, COPB1, RB1CC1, HOXC4, KPNA5, DOCK7, ZBTB20, OR6B2, CYB5R4, RNF111, LRRK2, ZNF37A, GRAMD2B, FBXL20, PCDH20, LMBRD1, GOLGA8A, CIB2, ENC1, SMAD1, AKT3, ADAM9, SLPI, ASB9, RASSF6,
DNAJC17, PLCE1, RABGAP1L, ATRN, SLC25A12, ZNF805, FBXO8, UAP1, SASS6, AGL, TP53INP2, DRG2, SLC33A1, TRIP13, GOLGA8B, CAPN8, CASP1, VEPH1, ZNF415, MSRB3, STEAP1, DYNLRB1, NLRP2, KMO, TMTC1
